Therapeutic Target Database, successful target

Drugs by highest clinical status
Approved: Etidronic acid (inhibitor)
Investigative: Orthovanadate (inhibitor)

Function: Binding to chondroitin sulfate and heparan sulfate proteoglycans has opposite effects on PTPRS oligomerization and regulation of neurite outgrowth. Contributes to the inhibition of neurite and axonal outgrowth by chondroitin sulfate proteoglycans, also after nerve transection. Plays a role in stimulating neurite outgrowth in response to the heparan sulfate proteoglycan GPC2. Required for normal brain development, especially for normal development of the pituitary gland and the olfactory bulb. Functions as tyrosine phosphatase. Mediates dephosphorylation of NTRK1, NTRK2 and NTRK3. Plays a role in down-regulation of signaling cascades that lead to the activation of Akt and MAP kinases. Down-regulates TLR9-mediated activation of NF-kappa-B, as well as production of TNF, interferon alpha and interferon beta. Cell surface receptor that binds to glycosaminoglycans, including chondroitin sulfate proteoglycans and heparan sulfate proteoglycan.
EC number: EC 3.1.3.48
Class: Phosphoric monoester hydrolase
Synonyms: Receptor-type tyrosine-protein phosphatase sigma; Receptor-type tyrosine-protein phosphatase S; R-PTP-S
Gene: PTPRS
Target: Protein-tyrosine phosphatase sigma (R-PTP-sigma)
